Organism: Homo sapiens
Source: ChEA3 tissue library, heart
Content: genes co-expressed with the factor in samples of this tissue

Co-expressed genes (300):
TPP2, SEC24B, ZSCAN29, TNKS, SMC6, DNAJC16, ZBTB24, OXSR1, LARS1, WDR75, RBBP5, AHCTF1, GEMIN5, SOCS4, NOM1, ZKSCAN5, PPP4R3A, NCBP1, RNF168, MED17, RNF111, MSH3, RNGTT, ICE1, UBXN7,
S100PBP, NOL8, HAUS6, BAG5, TOPORS, MSL2, TLK2, GON4L, ARID4B, PIK3C3, WAPL, SRPK1, PWWP2A, DCAF10, USP7, GTF3C3, TLK1, SRPK2, MED1, CWC22, HPS4, BAG4, ZFYVE9, AGFG1, SUDS3,
PDZD8, SELENOI, OTUD4, CD2AP, GPALPP1, CLINT1, ESCO1, AP3B1, ICE2, WWC2, NUP98, THRAP3, DDX52, ZNF623, EXOC5, FBXO34, ANKRD17, SYNRG, UBR5, BTBD7, RBM27, FBXO28, ETV3, ANGEL2, TAF2,
ECD, SLC30A6, RBM26, PHAX, GPBP1, TTC17, DCAF1, CDK13, POLR2D, ATMIN, GIGYF2, CAMSAP2, SEC23IP, COA7, DBR1, WDR43, VEZT, SNIP1, NAA35, PRDM10, SENP2, SACM1L, INPP4A, TMED8, STYX,
ODR4, PAXIP1, IPO8, AASDH, XRN2, ZNHIT6, EMSY, TMCC1, RPS6KC1, ZNF507, WDR20, ZFC3H1, NUP160, PRPF39, BLOC1S5, FBXO45, CSTF1, MIA3, BAZ1B, GART, RSBN1, ZNF146, KMT5B, PAN3, WAC,
RMP64, TCF12, NUP153, MAP3K4, INTS2, YIPF6, TNRC6A, ZNF451, AGO1, SNAPC3, PIK3R4, ZNF318, ZRANB3, ZFP82, MAK16, SOCS7, USP8, SCYL3, DDX46, USP48, MTMR2, KCTD3, TMEM33, TENT2, ZFR,
AKAP10, RSF1, GMCL1, NUP58, PMS1, USP32, NUFIP2, U2SURP, VPS4B, ARFGEF1, SLX4IP, FXR1, ABI1, CHD2, WDR19, MAP3K7, MAGI3, ZNF7, DROSHA, SMAD2, UTP14C, MAPK8, UBE2K, CSPP1, PARN,
SRBD1, KIF3A, DCAF17, ZNF616, RNF170, HBS1L, GTF2H3, THOC1, ZNF426, TUBGCP4, RFFL, SENP5, TNKS2, IREB2, THUMPD1, CSNK1G3, TRAPPC8, KIN, ACTR8, SDAD1, CRNKL1, C1GALT1, CHD6, EIF3A, ENAH,
GPD2, ZBTB33, PRR14L, PRPF40A, ZW10, CACUL1, DCLRE1C, PPWD1, POLR1B, TOPBP1, DHX8, ZBTB14, RALGPS2, RUFY2, SUPT20H, GUF1, RP11-382A20.3, NEMF, ZNF669, LATS1, DDX18, CDK5RAP2, MTPAP, ZMYM1, DCTN4,
CHD8, ZCCHC4, ZMYND8, PRDM15, CTR9, WDR48, SETD2, ZNF317, UGGT1, ZBED4, TRMT10B, BLTP3B, NBN, CKAP5, CYFIP1, XPO7, DHX40, N4BP1, RSL1D1, GFOD2, RFT1, RBPJ, UTP20, URI1, USP25,
YME1L1, SLC71A1, CELF1, SRFBP1, TMEM39A, BBX, DDX55, UPF2, USP45, PALS1, RFX7, TRNT1, CEP89, AGPS, MIER1, ITSN1, AEBP2, SMARCAD1, SMYD4, MED23, HTT, NIPBL, THOC5, FBXO22, SKIL,
PRKCI, RBAK, SIN3A, ATF6, UBE4A, MAN1A2, HACE1, ZNF510, ZNF207, MRPL42, RAPGEF6, NOC3L, YES1, CNOT9, TFAM, NKAPD1, TMEM184C, ZNF621, TBC1D5, EXOC2, PPIL4, TP53BP1, USO1, NKRF, APAF1

Transcription factor: PHF20 (PHD finger protein 20)
